# enlarged submandibular lymph nodes

Organism: Mus musculus
Source: Mouse Genome Informatics, Mammalian Phenotype annotations of single-gene genotypes

increased size of the submandibular lymph nodes

Genes whose perturbation gives this phenotype (5):
- Atp2b4 (ATPase, Ca++ transporting, plasma membrane 4): Atp2b4<tm1Ges>/Atp2b4<tm1Ges> PMID:15178683
- Cebpb (CCAAT/enhancer binding protein beta): Cebpb<tm1Vpo>/Cebpb<tm1Vpo> PMID:7744000
- Traf3ip2 (TRAF3 interacting protein 2): Traf3ip2<tm1.1Lix>/Traf3ip2<tm1.1Lix> PMID:18624351
- Pip (prolactin induced protein): Pip<tm1Myal>/Pip<tm1Myal> PMID:20052012
- Top3b (topoisomerase (DNA) III beta): Top3b<tm1Jcw>/Top3b<tm1Jcw> PMID:11331780

Identifier: MP:0002742
Synonyms: increased submandibular lymph node size
Parent terms: is a abnormal submandibular lymph node morphology
